# primary hyperoxaluria type 2

Organism: Rattus norvegicus
Source: Rat Genome Database disease ontology annotations
Evidence codes: ISO sequence orthology; ISS sequence or structural similarity

A primary hyperoxaluria characterized by elevated urinary excretion of oxalate and L-glycerate, recurrent nephrolithiasis and nephrocalcinosis, and end-stage renal disease that has material basis in homozygous or compound heterozygous mutation in the GRHPR gene on chromosome 9p13.2.

Genes annotated directly (1):
- Grhpr (glyoxylate and hydroxypyruvate reductase): ISO from CTD; ISO from OMIM; ISO from ClinVar PMID:11030416; 1 more

Identifier: DOID:0111671
Synonyms: D-glycerate dehydrogenase deficiency; glyceric aciduria; glyoxylate reductase-hydroxypyruvate reductase deficiency; HP2; L-glyceric aciduria; oxalosis 2
Parent terms: is a primary hyperoxaluria
